Organism: Mus musculus (genes given as human orthologs)
Source: Harmonizome dataset JASPAR Predicted Mouse Transcription Factor Targets 2025
Set type: transcription factor
Association: target gene-transcription factor associations predicted using known transcription factor binding site motifs
Measurement: association by computational motif search

Genes (2500):
KRTAP4-3, KRTAP4-5, KRTAP10-11, PRAMEF7, KLK1, SPIC, H2BC13, VN1R5, SMARCD3, DEFA6, SPIN2B, SERPINA1, KRTAP4-12, KRTAP4-1, MEX3D, FEM1C, H2AL3, ZNF34, NKX2-4, LOC107987479, DCAF12L2, SYCP3, ENTREP2, GALNT15, OR5P2,
NDST1, SLC23A1, CABP1, GRIN3A, FAM9B, MAZ, EGLN1, ALYREF, CNKSR3, ETF1, LOC102724023, PRSS2, FNDC3B, HOMER2, MLLT1, PCDHA4, SLC38A1, HNRNPA0, GABBR2, DENND2A, AZIN2, TRPC1, IL11RA, HNRNPAB, UNC5A,
PTPRU, CYP3A5, CKAP4, STRN3, H2AC4, CORIN, SH3GLB1, DSCAM, SLC7A1, PEDS1, SLC25A25, GJD3, RBMY1D, EIF1AY, PRKCZ, PTPRF, CRTAC1, ENTPD4, KCNH8, PDS5A, ADCY8, GDF11, RBMS1, SNX18, NPRL2,
TAB2, ZNF367, RNF26, PRKCA, PABPC1L2B, FBXW12, PHF2, S100A9, SYNJ1, RAD21, STK39, H2BC4, KCNQ5, SPNS1, PTP4A1, GSC2, MPP3, SLTM, SLC22A23, SLC27A3, YJEFN3, ZC3H14, NUDT4, FAM187B, AP5B1,
GDNF, FAM120A, KALRN, EMILIN3, PRDM16, NOTUM, EMC8, MAP3K1, FA2H, ZIC5, NTNG2, MCUR1, EBF3, BEND4, MYCBP2, PODN, MARCHF9, RAP1B, EVPL, JAG1, PIGU, LARGE1, PMEPA1, WNT4, DENND5A,
ALPK3, BTBD1, H1-10, DAND5, ARL4A, ZDHHC23, FASN, SOCS4, ANKRD44, RSPH3, ADAMTS3, ZNF704, ARID4A, LRRC10B, SIK3, ARID2, UBE2Q1, CRTC1, FMNL1, SUOX, ZDHHC22, NUBPL, ADCY2, CELSR1, VPS37A,
ZBTB46, PRR35, NEXN, ZFX, JKAMP, VAV2, H4C15, MXD3, MRPL37, PRRC2A, TAF4, EEIG2, HIPK2, NCOA1, CSAD, FBXL17, TMEM158, LGI2, SYNGAP1, TMEM135, FZD4, NDUFA13, PHF13, RNASE3, GRIK3,
NALF2, LRCH1, H1-0, USP48, KCNH3, TUBA1B, ZMYM2, SYT12, PTGFRN, CACNG4, LRP5, SEL1L3, CCNE2, GPS2, ZBTB18, FRAT1, TMEM151B, TNS3, TFAP2E, OBSL1, TOX3, PRELID3B, KANSL1L, WIPF1, VIPR2,
E2F7, KMT2C, RRAD, DLGAP3, TLK1, TRAF3, GTF2I, MAFA, BEX2, DDX59-AS1, HDGFL3, SRSF2, POTEA, PRL, GPBP1, KDM2A, CLIP1, FAM222A, SOCS1, TLX3, C1QL1, B3GNT9, DLGAP2, NXN, SPSB4,
FEM1B, HACD1, LINC02762, FBXW7, GLIS2, DNM1, ZYG11A, RBFOX2, CLOCK, ISCA1, GRID1, NXPH3, SP3, CHUK, MSANTD5, CCNI, NPPC, C1D, PHF21B, CDK5R1, FZD9, ZCCHC14, INO80D, LRFN3, PHIP,
MAP3K9, ADAM20, IFT70B, UBE2W, SHISA8, COX20, TCL1B, SLC22A17, CRYL1, CUX1, EFNB2, FBXW4, UGT8, IER5L, N4BP1, MARK4, PIEZO2, DPEP3, GPR62, TBC1D10B, MYL11, COL13A1, MLXIPL, KCNQ3, RNF149,
CIMAP2, GOLIM4, HTR1B, SMAD7, KEAP1, PEG3, PPP1R2B, ZNF845, LRIG3, RPL3, SYNGR1, PTPN2, NUDT3, NRAS, NR2F6, FIBCD1, RNF114, RASSF3, BMPR1A, BCAN, GALNT14, CPNE5, RYBP, EZH2, ZBTB8A,
ADCY6, ZFYVE9, SUCLG2, EPB41L4B, DNAJC21, DENND1A, SLC24A4, COMMD3-BMI1, MFSD6, DBF4, BAMBI, MAPK1IP1L, LRRC58, MTUS1, ELF2, DMRTB1, PHF10, CACNA1G, LEMD1, SMURF1, POLR3H, IRS4, TAF7L, CELSR2, PLEKHG6,
BMP2K, ING3, KRTAP3-3, PTPRM, DIPK2A, IPO5, SHISA6, PPP1R3F, SRMS, PFN2, PENK, PCSK9, SPIB, SMAD4, ADRB1, SATB1, WNT7A, CD37, VTI1B, CORO2B, E2F1, CARMIL1, GIT1, CCHCR1, NEO1,
CHST2, GBX1, NKX2-2, TENT4A, ENTPD5, BBOF1, LCORL, NEUROD2, RNASE12, IRAK1, CDX1, VAPA, SPOCK1, ASS1, TMED8, CHD6, TEX264, KDM7A, NEU2, MEMO1, RAB14, TXNDC11, TNRC18, CLK3, AGRP,
ZMYM4, RNASEH2A, TACR1, SNU13, DYNLL2, SNAP91, FBXO5, PACS2, PDF, TERB1, GRHL2, HECA, USP12, GALNT2, SLC25A15, LHX2, PPP1R26, CABLES2, RORA, LPAR1, CUX2, TLE1, MRPS34, ZNF853, ACVR2A,
PTPRT, PLXNC1, RAB15, JPT2, ZNF429, EPOP, FZR1, ANKRD52, TSPAN13, DUSP7, SYT6, RAPH1, NPTXR, NEBL, LMNB2, YY1, ZBTB7C, ATOH8, MCM9, PARD3, NFIX, CTCF, REPS1, ZFTA, UBE2N,
TMEM259, KRTAP13-3, USF2, MAGEA10, BMPER, UBE2QL1, NCOA6, ZNF777, TMEM121B, CAVIN3, CNOT6, LENG9, ATL2, RIMS1, AJAP1, MTA1, TREH, SDK2, NRG3, MCF2, FCHO2, TEKTL1, ATP1A4, MYO1B, MSL1,
ANKIB1, ELFN2, RRAS2, LRP12, SS18, SHROOM2, RRBP1, PKP1, ATXN1L, RTL6, MAP1B, HIBADH, VEZF1, SYT8, AZIN1, FBXO33, MYEF2, QKI, SUGCT, PTPRA, ANKRD9, CHD3, CD209, TRIM71, IRGM,
EMP2, GSC, PTCHD1, SEPTIN7, AGO2, HOXA13, ADCY1, HTR7, SKIL, USP1, COL18A1, NFIL3, THSD7A, GBX2, CNBP, TGFBR2, RPS7, RASSF2, E2F3, SPATA2, MACROH2A2, GNAZ, LAMA4, E2F8, RHBDF1,
IHH, UCP2, DYNC1LI2, DLGAP4, PAM16, TNS1-AS1, CCDC102A, HOXA5, CLIP2, INHBB, FAM78B, LBX1, SLC25A40, NKPD1, DDX20, VAMP2, CMIP, MED13L, CERS1, TMEM132E, NTN3, ZDHHC14, ADCY9, MYO1H, VCF2,
ESCO1, FOXN2, RASGRF1, SSTR2, DVL1, TNKS, AK5, XPO1, NFAM1, USP29, CYB5R5, CEBPA, TSR1, CTPS1, ATP2C2, SKI, SRPRB, HNRNPU, ADAMTS9, HOXA11, ALPL, DNAJC7, LOC102724428, GNL3, PBRM1,
PRKCE, PDZD2, PARVB, RFX2, BABAM2, SUMO2, BHLHE40, G3BP1, RYR2, FNDC1, TMEM50B, KLHL2, GSTO2, PLPP4, CDX2, MYOCD, CDKN2D, CREB3L1, SEPTIN5, DYNLT1, RNASE1, CCDC85C, AHCY, IQSEC1, UBA52,
PCDHB16, NR4A2, ZNRF2, DDX6, KCNMB4, KIAA0319L, NCDN, RIMS2, TAPT1, OTX1, SLC6A4, PIK3R1, KBTBD13, GEMIN5, NAALADL2, FUT4, SAPCD2, HTR6, COBLL1, TENT5C, MAP4K5, COX4I1, NACAD, B4GALT5, PLXNA3,
SEMA4D, TSSK6, LEMD3, DNER, MEX3B, HMGCR, ENOX1, VPS72, SYMPK, TMEM245, GNA12, YAF2, CIMAP1B, CEP350, MESP1, KIAA1671, PTK7, PDGFC, ZDHHC9, TBX18, CHST3, THUMPD1, SBDS, CEP131, NFKB1,
TP53I11, PICALM, VAT1L, PGGT1B, ADO, BCS1L, CAPRIN1, WNT5A, RAB3IP, MORC2, AGPAT3, LCOR, NDUFAF6, ALS2CL, TMIE, TLL2, NAB1, MRGPRX1, RNF216, THAP3, RBM15, POFUT1, PLAGL2, BCORL1, SMIM29,
SOWAHB, DNMT3B, COL5A1, CDKN2C, USP27X, ENDOD1, THTPA, LHFPL3, PSMC2, DNAJC2, EPHB2, SPINDOC, CDC73, TESC, PKN1, STAU1, SPIRE1, PPM1E, SRP54, ACKR4, MPP2, AKT1, SIX2, VAT1, UNC5D,
GAMT, CAMTA1, PLXND1, RHBDL3, ARFGAP3, NUDCD1, RTN4R, TRIM9, TSG101, NEGR1, GATA2, OGA, FAM171A2, SOX3, PRMT8, ACAA1, SIAH1, JAK1, POU6F1, PTOV1, WASL, SLC29A2, ZNF280D, SECISBP2, JAG2,
SGSM2, YBX1, AMIGO2, CDC42BPB, RDH10, ANKRD11, UBE2T, NEDD4L, NYAP1, DUSP8, EGFL7, SLC35B3, SRF, HIPK3, MIA3, CALM2, DNAJB9, PROSER1, ZNF185, ZBTB20, DOP1A, USP42, DNAI1, CMTM4, GALNT3,
SDHAF2, GPR25, GMEB1, MKI67, UBL3, CAND1, TMEM127, TMEM80, DEAF1, NCLN, PLXNA1, PTGR3, GLS2, TAF3, CDC42EP3, ZCCHC12, NUP205, RMND5A, XPO7, MBOAT1, NSG1, MED14, SMAD1, RACGAP1, SOAT2,
CIAPIN1, ULK2, KCNJ12, PSME1, PAFAH1B2, NRP2, FBXO9, NEUROG2, FXYD7, LRPPRC, ZBTB21, SLC22A15, PRKG2, B4GALT2, VASH2, NSMAF, SRRM5, RBM26, KRIT1, CMYA5, ZNF423, ZDHHC7, ARX, DDX4, PHF3,
COL26A1, PDE1B, EYA4, ZFP36L2, BAALC, RNF2, HEY1, FBXL3, BRD2, PCED1A, KIF13A, FZD2, UNC5B, RECK, KCND2, MMP28, IRF2BPL, KCNG3, PLEKHG2, ZNF618, GCH1, MAPKAPK5, PPP2R3A, PCGF6, GDE1,
ZHX1, NT5DC2, CACNA1H, DCLK2, CDC50B, ATP1B2, CDC5L, H6PD, SCARF2, PLP2, PRKD3, LDB2, NRIP1, HAMP, KIF19, RAB12, UNC13D, DIAPH1, BOC, GSX1, ASCL1, BYSL, MED20, ZNF746, LDLRAD3,
PDLIM7, KAT6A, TEX261, RALGAPA1, FOXM1, RHNO1, OR2H1, ABCB10, SP9, KRT16, PBX3, LY6S, STAC2, TAGAP, ALDH1A3, CD55, LONRF1, LAMC1, CYS1, PLSCR1, RFX4, PPP1R13B, PLEKHF2, UBE2D1, ADAM9,
TM2D2, ITGA5, GNPDA1, EML5, AMFR, SPCS3, PPP4R3A, PURB, UBQLN1, MRPL34, KMT2A, NKX6-2, CYRIB, KCNJ4, GJA3, JAZF1, ERN1, CCL21, EWSR1, RPL28, L3HYPDH, TCF21, APH1B, EFR3B, BAZ2B,
MARCHF7, FYCO1, MRPL12, RASGRF2, BPTF, KIF23, TMEM250, RNF208, TMEM150A, ATG5, BCL11B, PRKD2, ATG10, WNT2B, ST3GAL1, ST3GAL3, LGALS12, TNRC6C, TIMCC, DPF1, RAB11FIP1, TMEM221, HLX, POU2F1, QPCTL,
BAD, DTWD2, STT3B, MARCHF5, TTC9, ZNF76, NKX3-2, LSR, DSC3, CCN3, EEFSEC, FUBP1, PRPH2, MTNAP1, HOXA2, MTMR1, MPC2, DCAF6, SV2B, TAF5L, URB2, ZGLP1, LLGL1, ESYT3, NEFH,
GMDS, DMTF1, LPCAT4, MACIR, FAM135A, MAP3K3, THSD4, BICD2, RAD51AP1, SLK, THOP1, FAR1, RASGRP1, SNTB1, MPV17L2, TNS2, PLEKHA5, ENTHD1, ZBTB1, C1QL3, EGR4, TTL, SERPINB6, MARCHF6, RASGEF1A,
WWTR1, SMIM44, PIK3CB, CLASP1, SHE, FAM174C, NPEPPS, ALDH1A2, FRMD5, GCN1, CPLX1, PLEKHO1, PRKG1, TBX2, MDFI, CXCL16, TRHDE, NTF4, TMTC1, KCNH1, NUAK1, FBXO11, KISS1, AIG1, SLC44A1,
RFNG, FAAP100, MAP4K4, APOO, FAM78A, FOXE3, RPL36, SMAGP, CLPTM1, GFRA2, FEZF1, MYL12A, MYOM1, SOS1, SORL1, FBXL16, FGFR2, SCARB1, CLU, CCT8, PKIG, ADAM22, ZCCHC8, RAB11A, DTX1,
RNF227, PURG, MAPK4, TMEM170B, PMM1, FGD2, GPR173, SLC44A3, QTMAN, TCF7, SAMD4A, PSMD7, SLC68A1, TM9SF3, RAB1B, SALL1, MEX3A, CCT7, CS, FFAR1, PNMA2, FLOT2, HMX1, PJA2, KIFC1,
MARVELD3, ANKS3, DNAAF8, H2BC5, RABAC1, SLC35F1, ERBB4, ZSCAN29, LDLRAP1, CNIH2, TMEM238, NOC2L, CRK, WNK2, VPS29, PANK2, BMP7, CNNM2, BRIP1, NUDT11, SLC25A37, FOXF1, CKAP2L, ZNF780A, ARHGEF11,
WHRN, ATP8B1, OLIG2, ZNF787, WDR81, PKDREJ, DMTN, PLEKHA2, MRPL13, FBXL6, CBX4, HMG20A, RAB22A, UBTD1, SIDT2, ZNF687, MTCH1, AMMECR1, API5, SYNE3, PWWP2B, GFRA3, CCNL1, BTBD9, ENDOV,
ACTN4, TMBIM4, IRAK3, ARK2N, CD2AP, ENOPH1, DGKH, GPR137B, LCAT, PABIR1, PRKAR2B, ADRM1, SDCCAG8, XXYLT1, TCFL5, IRF2BP2, PNMA1, ACOT7, BORA, MZT1, ATP5PO, BRD4, USP47, SH3TC1, SELENON,
MYL12B, TLE4, ATP8B3, ARHGAP35, PROKR2, HNF1A, KHDRBS3, RANBP9, TOR1A, POLI, DSPP, SSTR3, ELAVL3, RAPGEF4, TMEM200B, YPEL2, VEGFC, MAP2K4, RBKS, MAP3K5, GPRIN1, KRT82, PRRG3, GPR63, FGF20,
BCL9L, ENTREP3, IRX2, NOL6, ZNRF3, GPX4, KSR1, BICC1, YBX3, TDG, TSHZ3, KCTD5, DEXI, PHLDB1, ZNF233, DOC2B, ZBTB40, EIF4H, CD276, KIFBP, CERK, BDP1, FBXL20, BRD1, CCDC194,
BRWD1, RNF19B, PTPDC1, PPM1N, PCDH20, SLC25A52, AGL, NR2F1, DNAAF2, SORCS3, ASTN2, HCN4, FBXO28, CMTM7, RIC1, INPP5A, OR2AG2, MDGA2, FNBP1L, NANOS1, PIP4K2A, DDHD1, FRMD6, DNAJA2, CCNO,
CCDC92, SPRYD3, EML3, RHEB, CENPB, KCTD12, MOGAT3, ADAMTS15, TXNDC16, AGO4, SAMD5, USP32, TOP2B, OSBPL6, OPRD1, RARRES1, APEX1, OSGEP, MARCHF3, NRG2, CPEB3, PLD3, SOX18, OARD1, KLF13,
DIO3, CDK5RAP2, LIMCH1, STAG2, SIRT2, MYADML2, FCGR2C, PM20D2, KCTD1, RAB11FIP4, HSPD1, HSPE1, PPT2, POMT1, ALG5, EXOSC8, UST, WDFY3, GZMB, TEAD3, PGAP1, PXMP2, TET2, KANK2, A4GALT,
TBC1D8, SPATA1, SRRM1, IGFBP5, HPSE, AFG3L2, TAOK1, SFR1, TMEM271, EIF3D, CDYL2, UBR5, SDK1, INTS3, MICOS10, SLC30A1, WIZ, ARHGAP21, WNT3, NACC1, COMTD1, LRRC75B, FNDC9, MICALL1, HOOK2,
SFXN3, IQCN, SYNGR4, SEC24B, ADAMTS1, RNF180, WTIP, PTPN11, TOPBP1, CHAC1, LSM11, TMOD2, RNF183, TUG1, DUSP16, HLA-DMA, LOC112694756, ADAMTS18, UGCG, PELP1, TRIP10, MARK1, MMACHC, KIF27, INTS7,
DTL, SLC6A20, MSRB3, ZDHHC17, STK24, ZER1, SETD7, TSLIG1, RBBP4, CDC42BPA, PAG1, PRR16, NRIP3, GPT2, RAB24, AMIGO3, GAL3ST1, CSTB, TRIR, CEBPD, ZBTB48, KREMEN1, RFLNB, NRTN, ZFC3H1,
SLC24A3, CRIP2, TPBGL, TBL2, MND1, ZNF627, SKA3, ADAMTS19, MRPL57, MAML1, TOMM40, GFOD1, FBN2, PIM3, CHAD, ZNF644, AK8, TLX2, SCN1B, ST14, PARD6B, GRHL1, COX5B, AKIRIN2, OR7E24,
AKNA, CATSPER1, ZCCHC24, LRRC3C, RFX1, LTBR, MRFAP1L1, CRYBG3, MGAT4A, SOX14, MRPL20, HERC2, HECW2, CDA, MRPS30, PPIC, COMMD7, AP1AR, DEFB132, JUP, TDRD6, TAOK2, RPL15, CEBPB, ANP32B,
NOS1AP, ASPNAT, CILK1, ZNF45, GPC4, CEP41, NIPAL4, C2CD2, HIC2, F3, PEMT, RIBC2, SMC1B, WDR45B, GDF6, SCAF8, PRDM4, TMEM42, BAX, MAPKAPK2, LHFPL2, OR14C36, STARD3, TMEM11, ZC3H15,
LY6H, ANO8, HTR4, ACER2, ERC2, ATPAF2, CDH22, SBNO1, ZNF362, ANO4, USB1, SPTAN1, GABRA5, SP7, BHLHE23, CLASP2, CALB2, GJB3, CHDH, TANC1, RANBP3, PTPRE, ACTR3, HOXD8, DMBX1,
TUT4, BARX1, THRB, PFKFB3, SLC16A6, DNAH10, ANKRD33B, UBE2S, LIN9, TMEM54, SULF2, NUP153, TIFAB, USP15, RGS9BP, MAB21L4, MIB2, SIAH2, SNTG2, EMID1, CWH43, BID, SLC22A5, CELF5, FFAR4,
TNFRSF25, MAP3K15, SOCS2, BEND7, NPRL3, ANAPC11, AKR1B10, CASKIN1, SYNCRIP, PIK3R3, PLCD1, USH1G, KIF1B, CRLF1, EDN2, AKT3, SCUBE1, SRFBP1, BCAR3, ENAH, DST, CREB3L4, BEND6, GPR19, ENY2,
OTUB1, EPN1, SQSTM1, MGAT4B, MAP3K12, WNT7B, CDC42SE1, ZNF260, KIAA0232, ZNF236, OAS1, KCNJ14, PLCE1, PER3, WWP2, SLC44A5, KIDINS220, MFAP4, ARF3, ERC1, SOX8, CRYBG1, HMGA2, NHSL1, DAPK2,
ZCCHC3, ATXN7L3, CNOT2, PORCN, RASAL3, PCBP1, LRRK1, MAP3K10, MFAP1, SNX5, ARHGEF7, KCTD3, COASY, EXOC8, SPRTN, IRX1, AFTPH, SH2B3, SIRPB1, MFAP3L, ZNF518A, WNT1, PUSL1, ACAP3, CIAO1,
SLCO3A1, TMEM240, UPF1, PHF6, JAK2, ZBTB35, ARPC3, LITAF, PITRM1, LRP6, TTC21A, HELZ, CREBBP, TMEM178A, NR1D1, MARK2, MCRS1, FARS2, LYRM4, GABRE, REEP3, CLEC2L, SCYL1, FOXL3, MAFG,
RDH16, MAFB, ANG, SLC19A1, GTF2H3, EIF2B1, SLC39A11, SSR1, CLYBL, PCED1B, ARTN, SLC35E1, NIPA1, WWC1, C1QL4, PPRC1, ERMP1, RCOR1, CCNK, MAP7D1, SACK1C, SAXO6, VPS18, TENT5A, SUPV3L1,
KLF16, AHRR, DEK, BLOC1S5, ARFGEF1, FAM20B, LIMD2, PDRG1, CSNK1G2, FKRP, NETO2, IGSF9B, SDF4, B3GALT6, MTERF1, ZBTB2, ENO1, SPOP, CCDC85B, MBD4, INSIG1, ARF4, SPEG, LTN1, FNBP1,
COQ9, NELL2, FNIP2, PLCB4, ARIH1, ZMYM5, BEGAIN, TRIT1, DOK7, KCNC4, LFNG, TAF10, ATOH1, KBTBD2, DDX51, PIP5K1C, CDC42EP1, COTL1, SMIM38, CAMK2G, BMAL2, TBC1D30, ABCE1, ANAPC10, OVOL1,
KCTD11, LDHA, ARSG, WDR89, DHCR24, MAP4K3, ARHGDIA, ADORA1, TWF1, LIN28B, KHSRP, NAPSA, GSPT1, GAS6, IFNA7, SLC30A9, PKDCC, CCDC92B, MINDY4, KPNA4, PHC1, KHDC1L, MSX2, PDE7A, COQ5,
OR4C15, MOGAT2, EHD4, SPAST, FOXO3, MTCL2, SLC2A6, SLC18A3, ZNF593, DTNBP1, ATP1B3, OR7G1, L3MBTL3, GNAI2, ESRRA, LILRB5, OR5B3, NCKAP1, SERPINB1, VRK2, KCMF1, SULT2A1, SLC25A30, RAP1GDS1, MXD1,
SMARCE1, BCL7C, PHF19, KIF15, PGAM5, SMURF2, MAN2A1, THOC3, ARF6, MRM2, GRIK4, MRPL43, ITPA, SORCS1, CMC4, OR2AJ1, WNT2, AURKAIP1, LARP4B, PHLPP2, POLA1, LOXL4, PRDM15, MOSPD3, DRC8,
CCT2, DHRS3, TEAD1, NASP, FZD5, TMEM65, GAL3ST3, ATF7, KPNB1, HCK, KLF10, RNF214, SLC35G1, CLDN23, FKBP10, PXDN, LTBP3, STXBP1, BICDL1, PLA2G6, TCERG1L, RB1, FERRY3, PSPH, ABCD3,
ACTN1, JPT1, SNX13, VSX1, ZNF892, FMO4, OXR1, PPM1G, RUSC2, METTL21A, GLT1D1, HID1, TMEM134, ZDHHC2, ELF4, NCOR2, BCL2L12, NPFFR1, WDR41, POC1B, MAP2K5, SNX33, PPP1R1A, ZNF518B, VSTM2L,
PPFIA4, TLE3, IPPK, RHOBTB2, HSP90AB1, AKR1B1, CENPW, ZMYND15, TP73, MLEC, SH3BGRL2, GPS1, RMI1, TNPO1, LTA, VAV3, NAP1L4, TIMP2, SPTB, FNTA, CDK10, PAIP2B, BRK1, MAST4, FIZ1,
CYSRT1, PIEZO1, LNPK, SLC35D4, NKX2-1, SIRT7, MCOLN3, CADPS2, KLHL29, TCP11L1, FAM90A19, GZMM, CLDN34, SMIM32, NFE2L2, FGF13, LEPROTL1, PIP5K1B, CRABP1, ENDOG, LTBP1, NSMCE3, SLC36A1, MFSD12, BRWD3,
PKN3, SLC15A4, SVIL, HMBOX1, ZNF148, OSTF1, NMRK1, BCL2L1, DAPK1, NOD1, ICA1L, TENM3, GABPB2, PHYKPL, STAC, ATG16L2, TTC7B, LSM6, SLC61A1, AP1M2, TGFBR3, MED12L, DEF6, GOLT1A, ASCC2,
NR1I2, TWIST2, GDF9, PTK2B, HLA-DMB, GAS2L3, DNAJB4, CDH15, TMEM131L, STXBP6, RPS6KB2, HIGD1A, DNA2, METTL23, DIP2A, CYB561, RNF19A, GLTP, CRACDL, SNRPD2, DAZL, BPNT2, DYNC1I2, XKR5, AMER1,
ALPP, RASSF10, WDR33, GSG1L, CELSR3, HMGN1, CMPK1, ADNP2, HBP1, SOX30, RGS10, DACT3, MIXL1, CFAP99, LCA5L, ENTREP1, TIMM50, MOSMO, TSPAN15, FBXO21, SUPT16H, MAT2A, CARD10, SCN5A, ZCWPW2,
LARP7, HTRA4, NFATC2IP, NMU, ERCC8, C2CD4C, RARS2, ORC3, SGPP2, ARHGEF37, PARP12, ZNF358, MAX, IRX4, PRKCD, UTP14C, RAI14, TYW1, HEXB, BAG3, ZNF865, KCTD8, AP2A2, ATAD3A, UBE2Z,
GALNT18, LUC7L2, SASH1, MICAL1, MYO15A, REEP4, RGL2, HNRNPA2B1, MUC1, GINS2, CCDC106, REV3L, FOXD2, MMGT1, PROB1, ADSS2, SLC60A1, CALHM6, WARS1, IL6R, ELOVL7, B3GNT3, POLR2E, ST8SIA6, SCRN1,
KMT2B, HAUS7, IGF2BP3, ADAM17, SLC25A29, SLC25A47, FIG4, EMX2, KIF3B, SOX21, REV1, VPS13D, MACO1, TBC1D25, RINT1, STX6, DTX3, KIF26A, ETV5, VPS36, SOWAHA, GPR26, TOP3A, DGCR8, DRD2,
EIF5A2, CCDC43, LRP3, PGAM2, IRF7, SHISA9, RNF213, TMEM74B, SMAD6, SPATA17, RNF139, TRAPPC14, EPX, FNDC5, MAGI3, PIK3CA, SRRD, HPS4, PLPPR3, ATRNL1, PTBP3, JMY, PDZD11, DENND11, SEMA6B,
RCE1, GPR153, EIF5B, UCK2, SMIM46, FJX1, RAB20, SHANK3, NT5C3B, RAB3C, SPRED1, BAIAP2L2, NRSN2, MEX3C, ABHD10, ATP2A2, TBX21, RABIF, FKBP4, DBN1, GPBP1L1, PDZD4, ABHD3, ACTG1, KAZN,
MYCN, MTMR3, CYP24A1, STK32A, FOXC1, FAM76A, USP43, SLC5A5, SLC12A8, SAP30L, SPATA18, GRIA4, SLC16A1, CD300LD, SLC10A7, SLC2A13, DCHS1, SERP1, EIF2A, LRRC8B, FAAP24, RIPK3, PTPRJ, S100PBP, YARS1,
DRGX, TMEM64, SCUBE3, TBC1D22B, RELN, PLPP2, CACNA2D1, TSPAN18, SRD5A2, GATA5, SPDYE21, TTYH3, HERPUD1, LINGO3, NAB2, ZNF724, SVOP, RPS6, RAB28, SLC6A17, ALDH5A1, MARCKSL1, PDE10A, HSPH1, GARRE1,
BCL2L11, WDR45, TRANK1, MRPS35, GSTP1, IGSF21, KLF6, BAIAP2, ANKRD2, KCNIP4, ROM1, IFNAR1, TMEM60, PHTF2, INHA, TTC39B, PDPN, TGFA, DOK5, ANK1, SLC16A7, CYP51A1, HIPK1, ST20-MTHFS, SLC35G2,
KCTD13, TSEN34, APOL3, GNB4, PCNX2, EHD2, HAUS4, IL10RB, DDX28, PHF12, UBE2C, RAB31, GAREM2, UNC119B, KCNH4, CASP8AP2, PRKX, NPNT, DPY19L1, PFN1, ISOC2, FANK1, TEX19, KIF1C, CYB5R3,
KCNC1, BACC1, SCAP, OVOL2, LIAS, TDRD5, DENND2D, HOXB9, DOCK7, EFNA2, CENATAC, PSD4, OTUD7A, ENC1, MIER2, RASD2, LZTS3, CERCAM, CHTOP, KCNA5, RFX7, MAN1C1, APLP2, GNG5, RCN1,
RABGAP1L, RAD9B, AXL, PRXL2A, KRABD3, GRWD1, RING1, POGLUT1, DSEL, ATG2B, RYR3, ZFAND2A, SLFN12L, LYSET, UBTD2, POLE, PRKAG2, GAS7, UPK2, SLC52A1, MNMIP1, CEP85L, PRR3, ANXA6, MRPL41,
KDELR3, SYCN, RASEF, USP49, CCND1, SLC45A4, GTF2IRD1, TPRA1, PPA2, CEP170, INTS15, PDCD2L, GUK1, TP53BP2, PITX3, CACNA1B, ANKRD50, PTGER3, FAM110A, ZFAND6, RPS17, SERTAD2, JADE2, TESMIN, TTLL13,
GUCD1, TMTC4, ANAPC5, ARHGAP10, INO80, RCCD1, APLP1, MASP2, TIGD5, CATSPERQ, TCEAL6, CYP46A1, SMG7, KDM6A, FZD10, HPGD, SHISA7, ELAVL4, PA2G4, PCGF2, PARM1, TMEM200A, SOS2, DNAJC5, ADAR,
NUTF2, CNNM1, TXN2, CTDSP1, ASXL3, SLC16A10, ANKRD42-DT, FRYL, EDEM2, CSF2RB, ELMOD2, SUMO1, DDA1, FBXO45, MCIDAS, WDR53, SEMA3F, ZNF740, B3GALT1, GLRA1, ZNF775, TPM2, PPP1R3D, RPL26, LRRC3,
PPAN-P2RY11, ONECUT1, DAZAP1, HNRNPR, GMNN, TMEM252, UBAC2, OPHN1, DENR, NAA16, TDRKH, EXOSC3, TSLIG3C, SEC63, WNT10A, RASSF4, VSIR, DRD1, RPL14, JADE1, SMOX, PRRG1, GSTT4, ZNFX1, SCUBE2,
RND3, CCDC12, DOK3, FBXL14, SVEP1, GCHFR, PRRX2, FGF19, HS2ST1, SELENOF, SMIM14, RABGGTA, IKBKB, CARD11, KLF14, SLC49A4, TMEM98, TPRG1L, SMG5, GTF3C4, PROM2, COLEC12, P3H4, SASS6, CCNA2,
YBX2, PHACTR2, USP8, PLBD2, SOX13, ZBTB41, SNX22, BCL6, NOTCH3, GATD1, NFYA, PINK1, ZMYND19, NDUFA6, SEC61B, NR2C2, HELLS, LONP1, NRBP2, ZNF287, PLA2G12A, NECAB2, ABCB4, TRMU, NOP56,
CPEB2, UACA, KLF9, TRMT11, P2RX4, EEF1G, ACP7, CREM, IFT54, NFAT5, CSF1, TMED7, PLEKHM2, EHBP1, SSX4B, ZNF142, GGNBP2, RAMAC, IL31RA, NAT8, NLRP1, SLC13A3, ZC3H7A, POLDIP3, COG3,
C1QTNF5, ATAD2, SECTM1, ARNT2, MCAT, TSPO, MMP21, FNDC4, NPDC1, MICU2, ANKZF1, ATG9A, MINAR1, TBC1D4, CBLN1, ATP4B, FSCN2, AGO3, FAIM, GUCA2A, PSD2, B3GAT1, PRR29, TSPAN9, TCF12,
RAP1GAP, HPN, KANK1, LONRF3, NKAIN2, VSIG10, MMP17, RALB, LSM14B, TCF7L2, ZNF24, PRCD, MACROD1, CFAP300, MZF1, KCNE5, ESR2, FXR2, DIS3L2, TRABD2B, DXO, ZBTB14, WHR1, SYNC, NGEF,
OTOP3, HOXA10, DHX57, CREG2, CHMP1A, CCDC117, SUN2, ATP8B4, CYTH2, PADI2, CAMK2N2, RNF138, PDK2, ZFP64, SMAD3, RPGRIP1L, LRP1B, PGM5, RPS5, COQ10A, CCM2, ISM1, RAD54L2, FOSL2, MTARC2,
PLEKHA3, ZNF25, PDHX, GBA2, VDAC3, SRPK1, RALGPS2, COL23A1, LYZ, RCC1L, MYOD1, TBCC, LBX2, PAN3, MTX1, SNX16, TTC28, PHKA1, SORD, ANP32E, KRT7, CUTA, BOD1L1, SPRY4, NEUROG1,
INTS1, H1-2, TNK1, STX1B, MPZ, PKMYT1, PRELID3A, PEX2, PRDM8, FAXC, CDKN2B, MLLT6, MTMR4, MAN2A2, LRRC75A, ANKRD28, WNT3A, RNF144A, AGAP3, NPTX1, DDIT3, TM9SF2, CARD9, RMDN3, SLC19A2,
PAXX, DES, RNF217, SETBP1, LRRC73, GALNTL6, GSTM1, DUSP28, DUSP15, GPR135, SLC33A1, ARHGAP39, CLDN9, MSANTD3, MARVELD1, SULT4A1, MYZAP, SLC35F4, CPB2, CC2D1B, CD151, NDUFB11, PLEC, LDHD, PNLIPRP1,
PAQR9, MB21D2, TMEM143, PER2, PDHA1, ILKAP, DMXL1, ABHD11, ATP5F1D, CRHR1, FAM184A, CHAC2, CNBD2, SCAND1, COL11A2, MFNG, FNDC10, CFH, PLD6, UNC13A, RASA2, MACF1, HSPA2, JAK3, LRIG1,
ELP4, ANKRD34A, IMMP1L, PDIK1L, GHRH, FLYWCH2, GIPC2, FUT9, RNPS1, RNF207, GGCT, COX5A, BRINP1, MTNR1B, CPEB4, RAB39A, KIF21A, ZNF407, TUBB6, DGKA, NHERF2, BOLL, RPS6KA4, SOX11, PTPN4

Gene set: Zfp961
Link: https://ncbi.nlm.nih.gov/gene/234413
